microRNA set: AP1AR
Species: Homo sapiens
Database: miEAA, miRTarBase mature

microRNAs (8):
hsa-miR-4778-3p, hsa-miR-5011-5p, hsa-miR-141-5p, hsa-miR-93-5p, hsa-miR-1277-5p, hsa-miR-21-5p, hsa-miR-302a-5p, hsa-miR-190a-3p
